immunodeficiency 66
Xenopus laevis, Alliance of Genome Resources disease annotations

A primary immunodeficiency disease characterized by onset in infancy of recurrent bacterial infections and defective immune cell migration and chemotaxis primarily in neutrophils although other cell types may also be affected that has material basis in homozygous or compound heterozygous mutation in the MKL1 gene on chromosome 22q13.1-q13.2.

Identifier: DOID:0111998
Synonyms: IMD66; MRTFA-RELATED CONDITION
Parent terms: is a autosomal recessive disease; is a primary immunodeficiency disease
Evidence codes: IEA electronic annotation

Associated genes (2):
- mrtfa.L (myocardin related transcription factor A L homeolog): implicated via orthology, IEA based on MRTFA (Hsa)
- mrtfa.S (myocardin related transcription factor A S homeolog): implicated via orthology, IEA based on MRTFA (Hsa)
